Organism: Homo sapiens
Source: CellMarker 2.0
Tissue: Salivary gland
Condition: Adenoid Cystic Carcinoma

Marker genes (1):
- CKAP4 (cytoskeleton associated protein 4): experiment (PMID 15153875)

Cell type: Basal cell, Salivary gland, Adenoid Cystic Carcinoma
Cell Ontology: CL:0000646
Papers: Assessment of p63 expression in the salivary gland neoplasms adenoid cystic carcinoma, polymorphous low-grade adenocarcinoma, and basal cell and canalicular adenomas. Oral surgery, oral medicine, oral pathology, oral radiology, and endodontics 2004 (PMID 15153875)
